Organism: Homo sapiens
Source: Harmonizome dataset GeneRIF Biological Term Annotations
Set type: biological term
Association: gene-biological term associations from literature-supported statements describing functions of genes
Measurement: association by literature curation

Genes (15):
CACNG2, CHRM1, PTEN, GRIA4, HGF, LEP, ITGB1, HTR1A, GRIN1, GRIA3, GRIA1, CDK5R1, GRIA2, BDNF, SGK3

Gene set: glur1
